GO term: acyltransferase activity, transferring groups other than amino-acyl groups
Species: Gallus gallus
Database: Gene Ontology annotations
Description: Catalysis of the transfer of an acyl group, other than amino-acyl, from one compound (donor) to another (acceptor).
Identifier: GO:0016747
Synonyms: transferase activity, transferring acyl groups other than amino-acyl groups
Parent terms: is a acyltransferase activity
Child terms with annotated genes: acetyl-CoA C-acyltransferase activity (6); fatty acid synthase activity (1); 3-oxoacyl-[acyl-carrier-protein] synthase activity (2); fatty-acyl-CoA synthase activity (3); glycerol-3-phosphate O-acyltransferase activity (4); phosphatidylcholine-sterol O-acyltransferase activity (1); sterol O-acyltransferase activity (1); fatty acid elongase activity (7); carnitine O-acyltransferase activity (5); acetyltransferase activity (75); palmitoyltransferase activity (33); acylglycerol O-acyltransferase activity (19); serine O-acyltransferase activity (1); malonyltransferase activity (3); succinyltransferase activity (2); lipoyltransferase activity (1); myristoyltransferase activity (5); protein-cysteine S-acyltransferase activity (25); glucosaminyl-phosphatidylinositol O-acyltransferase activity (1); propanoyl-CoA C-acyltransferase activity (1); lipoyl(octanoyl) transferase activity (1); dihydrolipoamide branched chain acyltransferase activity (1); phospholipid:diacylglycerol acyltransferase activity (1); plasmalogen synthase activity (2); 1-alkenylglycerophosphoethanolamine O-acyltransferase activity (1); phosphatidylcholine-retinol O-acyltransferase activity (1); 1-acylglycerophosphocholine O-acyltransferase activity (5); 2-acylglycerophosphocholine O-acyltransferase activity (1); 1-alkylglycerophosphocholine O-acyltransferase activity (1); retinol O-fatty-acyltransferase activity (1); sphingosine N-acyltransferase activity (8); tRNA N(6)-L-threonylcarbamoyladenine synthase activity (1); protein propionyltransferase activity (2); lysophospholipid acyltransferase activity (16); peptide N-succinyltransferase activity (1); peptide glutaryltransferase activity (1); 1-acylglycerophosphoethanolamine O-acyltransferase activity (2); 1-acylglycerophosphoserine O-acyltransferase activity (2); NAD-dependent protein lipoamidase activity (1); NAD-dependent protein biotinidase activity (1); peptide serotonyltransferase activity (1); peptide dopaminyltransferase activity (1); peptide noradrenalinyltransferase activity (1); peptide histaminyltransferase activity (1); peptide lactyltransferase (CoA-dependent) activity (2); peptide crotonyltransferase activity (1); peptide butyryltransferase activity (1); protein N-acyltransferase activity (42); NAD-dependent protein demyristoylase activity (1); NAD-dependent protein depalmitoylase activity (1); NAD-dependent protein lysine deacylase activity (7); NAD-dependent protein decrotonylase activity (1); bis(monoacylglycero)phosphate synthase activity (1)
Aspect: molecular function
Evidence codes: IBA biological aspect of ancestor; IEA electronic annotation

Genes annotated directly (6):
- AWAT1 (acyl-CoA wax alcohol acyltransferase 1): enables, IEA; IBA
- PNPLA1L (patatin like phospholipase domain containing 1 like): enables, IBA
- PNPLA1 (patatin like phospholipase domain containing 1): enables, IBA
- HRASLS (HRAS like suppressor): enables, IBA
- LOC107049269 (glycine N-acyltransferase-like protein 3): enables, IBA; IEA
- PLA2G15 (phospholipase A2 group XV): enables, IEA; IBA

Genes annotated directly: enables, IEA (53):
A0A8V0YU79, A0A8V1AH72, AANAT, ACAA1, ACAA2, ACAT1, ACAT2, AGPAT5L, CAPNS2, CERS1, CERS2, DBT, DGAT2, ELOVL2, ELP3, GNPAT, GNPNAT1, GPAM, GPAT2, GPAT3, GPAT4, HADHB, KAT14, KAT2A, KAT2B,
LCAT, LIPT1, LOC107056278, LOC112533497, LOC121108905, LPCAT1, LRAT, MBOAT4, MOGAT1, MOGAT2, NAA10, NAA20, NAA30, NAA40, NAA50, NAA60, NAT10, NAT8B, NAT8L, NAT9, OSGEPL1, OXSM, PLA2G4A, PLD3, PLD4,
SAT1, SCP2, SOAT1

Further genes annotated to more specific terms (127):
ESCO2, HGSNAT, CLN5, ZDHHC7, TGM2, AGPAT4, ZDHHC13, ALAS1, SIRT2, ZDHHC3, LOC420486, LCLAT1, GTF2B, ACSM4, NAA15, BLOC1S1, USP22, CERS6, ELOVL7, TAF1, DLAT, SMARCE1, JADE1, YKT6, ZDHHC2,
ZDHHC8, CERS5, CERS4L, PRDX6, CLOCK, A0A8V0X4Y2, KAT6B, SPTSSBL, MCAT, SIRT5, CASD1, NCOA1, LPCAT3, ZDHHC22, SPTLC3, ZDHHC14, SIRT6, SIRT3, PNAT3, PHF10, CRAT, AGPAT3, SPTLC2, SPTSSA, DLST,
CPT1A, KAT6A, CREBBP, LOC121111906, GCAT, MBOAT2, ZDHHC9, BRPF3, HAT1, PRR29, ELOVL1, ABHD8, ELOVL4, ZDHHC20, BRD1, SIRT4, ELOVL5, LNAT, ZDHHC12, TMEM68, PCYT2, MEAF6, AGPAT5, NMT1, TLCD3B,
ZDHHC6, PIGW, ATF2, BRPF1, HHAT, GLUL, ZDHHC18, CRATL, ZDHHC17, FASN, ACSM5, PAFAH1B2, ZDHHC15, ELOVL6, CPT2, PNPLA4, ZDHHC23, EP300, LOC100858962, AGPAT2, PDHX, LIPT2, ZDHHC16, AGPAT1, ZDHHC21,
ING4, TAF10, ABHD4, CHAT, SIRT1, TAF9, ING3, A0A8V0X4X8, ZDHHC4, ESCO1, PNPLA2, ZCCHC4, LPGAT1, SPTLC1, ACSM3, PNAT10, ZDHHC5, CERS4, ELOVL3, A0A8V0X885, CROT, ZDHHC1, MCM3AP, KAT7, NMT2,
NCOA3, CERS3
